GO term: mRNA capping enzyme complex
Species: Candida albicans SC5314
Database: Gene Ontology annotations
Description: A protein complex that consists of an RNA 5' triphosphatase and a guanyl transferase (Cet1p and Ceg1p in S. cerevisiae; Pct1 and Ceg1 in S. pombe) and is involved in mRNA capping.
Identifier: GO:0031533
Parent terms: is a nuclear protein-containing complex
Aspect: cellular component
Evidence codes: IBA biological aspect of ancestor

Genes annotated directly (1):
- CET1 (polynucleotide 5'-phosphatase): part of, IBA
